Kinase: LRRK1 (leucine rich repeat kinase 1)
Species: Homo sapiens
Database: KEA3, PhosphoSitePlus 2021 library
Content: substrates from PhosphoSitePlus

Substrates (2):
- CDK5RAP2 (CDK5 regulatory subunit associated protein 2)
- CLIP1 (CAP-Gly domain containing linker protein 1)
